# SATB1 (SATB homeobox 1)

Organism: Homo sapiens
Source: ChEA3 tissue library, fibroblast
Content: genes co-expressed with the factor in samples of this tissue

Co-expressed genes (300):
RP11-462B18.3 OR51A10P NUDT19P5 RP11-456A14.1 GS1-259H13.7 CTB-2L9.1 KRTAP9-9 KRTAP4-1 RP11-478C6.2 CIMIP6 RP11-14I17.1 RP11-390K5.1 MTND2P2 RP11-312B8.2 FSHR RP3-391O22.1 RP11-640N20.6 RP11-712C19.1 RPL7AP56 RP11-45H22.1 ZNF72BP RP3-514P16.1 AKAP19 SIX4 TOM1L1
COX18 ANKRD29 CH17-164J11.1 HNRNPA1P20 AK3P2 RP11-145E5.5 AGO1 HDAC1P1 TUBBP10 F8 CLEC20A RP3-509L4.3 CTSLP6 CTSLP4 RP11-347H15.2 RPS6P8 CTC-398G3.2 SEMA4A RPL12P48 C1orf226 KCNJ2 HYDIN2 MSH5-SAPCD1 RP11-571M6.15 PANK1
KCNQ3 VDAC1P7 RP11-498D10.8 ARFGEF1 RP11-295P9.2 RAPGEF2 MAPRE1P3 RP11-403N16.5 PLEKHA5 ODAD4 RPS4XP19 RP11-166O4.4 CSNK1A1 SHLD2P1 RPSAP21 UBE2V1P2 IQUB HBP1 TBL1XR1 ZEB2 RP11-1070A24.1 PCCB YPEL5 E2F3P1 FAM47E
TMC8 PHIP EHHADH AC144530.1 RNF112 RYK FAM13A ADH5 RP3-472M2.2 ANKRD17 RP11-430H12.2 SPATA32 PARP9 KAT6B TCP11L2 OR4G2P MAGEE1 LY6G6E NDUFAB1P1 OR4G4P ZNF532 PPIAP24 ZBTB39 SPATA6 TPT1P10
RPL7P54 ENOSF1 OR7E31P ACSM4 SLC1A2 PTEN RFX7 CHD9 HYDIN ZNF608 KDM3A ZNF630 SNX24 KAT2B PAK6 RPL18P10 STRN3 CCDC7 PTPN2P1 CTC-360J11.7 BNC2 RP5-1121H13.1 PPFIBP2 RP11-1070B7.1 ZNF117
ATRX AC069213.4 AC104389.32 PDZD9 GPHRB BTBD8 MPDZ BBS12 GNG5P3 ZFX INSYN2A GJB7 KLHDC1 ZNF318 RP11-588D3.1 MXI1 FAM184A CFAP65 CCNG1 SLC39A11 PCDHA10 RP11-305O4.2 AC145141.1 DPYSL2 PLSCR4
RERG USP54 PEX13 MROH9 POGZ SLC44A1 PBX1 FLVCR1 BNIP3L LCLAT1 MAP1B CLCN3 RP11-43F13.1 EPM2AIP1 HCRTR2 RPL23AP77 PUM2 CTC-493P15.2 AC005008.3 VN1R20P TNIK STAT2 DIPK2A TSPYL1 SLC6A16
DDX43 FPR2 DFFA RP11-293D9.2 SCML2P2 IFT38 RUNX1T1 RPS5P2 FYCO1 PRSS16 GOLGA8N BRD7P5 HTR5A ZMYM2 KDM5A CTNS TBC1D4 IGF1R RPL23AP52 NFIA FAM197Y2 MZT1P2 TBC1D24 RGPD5 ZBTB44
CHDH RP11-22C11.1 RAVER2 DRC5 PARD3 ZNF516 IQCF3 CIMIP5 LUM NOL4L ARHGAP26 FNBP1L ARNT RP11-665C16.1 ZP3 ZNF486 RP11-111F16.2 PDZK1P1 C6orf163 RPS3AP2 FAM171B ZNF746 DHDDS TPMTP1 KLHL3
PAPLN AKR1C6P SLC5A1 EHBP1 DPYS RNLS REV3L MARCKS TUB RBM33 DMTF1 CTC-278L1.1 DCUN1D4 EPB42 TP53INP1 RP3-435K13.1 ABCA7 UBL4B RP11-7F18.1 KLHL28 CLDN15 PCDHGA8 PTGFRN TRIM22 PDCD4
WEE1 RP11-57G10.1 IDH1 DYNC2LI1 NGDN ZHX2 AC093166.1 IARS2P1 TOB1 SMIM10L2A RPL7P33 THADA FTLP14 MDM2 FXR1 NBEA SEC63 FASTKD3 LIX1L SMARCA2 UPK1A FRYL B3GAT1 PTPN13 SLC11A2
UBR2 RP11-380G5.3 EIF4EBP2 FOS SPRTN FBXO42 RP11-77G22.2 PDE3B GCHFR MTND4P26 TMEM131L RP3-347M6.1 IYD PLA2R1 KLF9 RP11-90O23.1 TLK1 EP300 ABCB4 L3MBTL3 PTPRD RBMS3 IFI16 PARP14 GCFC2
